AP2S1
Homo sapiens, miEAA, miRTarBase mature

microRNAs (12):
- hsa-miR-1-3p
- hsa-miR-128-1-5p
- hsa-miR-128-2-5p
- hsa-miR-30a-5p
- hsa-miR-3184-5p
- hsa-miR-423-5p
- hsa-miR-4690-5p
- hsa-miR-4779
- hsa-miR-6089
- hsa-miR-665
- hsa-miR-6781-5p
- hsa-miR-6784-5p
